Organism: Homo sapiens
Source: Probes & Drugs

Targets (8):
- L3MBTL1 (L3MBTL histone methyl-lysine binding protein 1): biochemical pActivity 4.8
- LMGT2: biochemical pActivity 5.17
- HT1: biochemical pActivity 5.25
- FTL (ferritin light chain): biochemical pActivity 4.3
- MAPT (microtubule associated protein tau): biochemical pActivity 4.45
- NPSR1 (neuropeptide S receptor 1): biochemical pActivity 4.9
- SLC2A1 (solute carrier family 2 member 1): biochemical pActivity 5.26
- FFP: biochemical pActivity 4.5

Compound: MMV006825
